CCAR2
Homo sapiens, miEAA, NPInter mature

microRNAs (5):
hsa-miR-503-5p, hsa-miR-760, hsa-miR-615-3p, hsa-miR-149-3p, hsa-miR-877-3p
